Organism: Drosophila melanogaster
Source: Alliance of Genome Resources curated wild-type expression

Genes expressed here (5):
- amon (amontillado): (wandering third instar larval stage, in situ reporter) PMID:21138435
- CenB1A (Centaurin beta 1A): (larval stage, in situ reporter) PMID:11223816
- ChAT (Choline acetyltransferase): (third instar larval stage, in situ reporter) PMID:27845623; (third instar larval stage, immunohistochemistry) PMID:27845623
- Hug (Hugin): (larval stage, in situ reporter) PMID:16122349; (wandering third instar larval stage, immunohistochemistry) PMID:21138435; 1 more
- l(2)Mai179: (larval stage, in situ reporter) PMID:11223816

Structure: larval corpus cardiacum-innervating Hugin neuron
Larval neuron that expresses Hugin and whose soma is located in the cortex of the medial subesophageal ganglion, just below the esophageal foramen (Siegmund and Korge, 2001; Schlegel et al., 2016). It projects to the ring gland, where it has peptide release sites in the corpus cardiacum and aorta (Siegmund and Korge, 2001; Huckesfeld et al., 2021). The vast majority of its synaptic inputs are in the subesophageal zone, from interneurons, and it does not have synaptic outputs within the central nervous system (Schlegel et al., 2016). There are two of these cells per hemisphere (Siegmund and Korge, 2001; Schlegel et al., 2016).
Identifier: FBbt:00007468
Synonyms: CC-MS 1; corpus cardiacum innervating neuron CC-MS 1; hugin neuron of the ring gland; hugin-RG; larval corpus cardiacum innervating neurosecretory neuron of the medial subesophageal ganglion 1; larval Hugin neuron of the corpus cardiacum
Parent terms: is a embryonic/larval corpus cardiacum innervating neuron; is a larval efferent neuron; is a larval ring gland projection neuron; is a larval Hugin neuron
